microRNA set: CDKN2B-AS1
Species: Homo sapiens
Database: miEAA, NPInter precursor

microRNAs (1):
hsa-mir-122
